Organism: Homo sapiens
Source: Gene Ontology annotations
Aspect: molecular function
Evidence codes: IBA biological aspect of ancestor; IDA direct assay; IEA electronic annotation; IMP mutant phenotype; ISS sequence or structural similarity

Genes annotated directly (14):
- ACOT11 (acyl-CoA thioesterase 11): enables, IDA PMID:22897136; IBA; IEA
- ACOT7 (acyl-CoA thioesterase 7): enables, IDA (has input oleoyl-CoA; has input palmitoyl-CoA; has input octanoyl-CoA; has input lauroyl-CoA) PMID:10578051; IBA; IEA
- ACOT8 (acyl-CoA thioesterase 8): enables, IDA PMID:9299485
- ACOT9 (acyl-CoA thioesterase 9): enables, ISS; IEA
- BAAT (bile acid-CoA:amino acid N-acyltransferase): enables, IDA PMID:12810727; IEA
- CLN5 (CLN5 lysosomal BMP synthase): enables, IDA PMID:35427157; IEA
- DESI1 (desumoylating isopeptidase 1): enables, IDA PMID:35427157
- DESI2 (desumoylating isopeptidase 2): enables, IDA PMID:35427157
- HADHA (hydroxyacyl-CoA dehydrogenase trifunctional multienzyme complex subunit alpha): enables, IDA (has output tetralinoleoyl cardiolipin) PMID:22586271
- LOC344967 (acyl-CoA thioesterase 7 pseudogene): enables, IBA
- MBLAC2 (metallo-beta-lactamase domain containing 2): enables, IMP PMID:33219126; IEA
- PLA2G6 (phospholipase A2 group VI): enables, IDA PMID:20886109; IBA; IEA
- THEM4 (thioesterase superfamily member 4): enables, IDA PMID:22871024; IBA; IEA
- THEM5 (thioesterase superfamily member 5): enables, IDA PMID:22586271; IBA; IEA

Genes annotated directly: enables, IEA (10):
- ABCD1 (ATP binding cassette subfamily D member 1)
- ACAA2 (acetyl-CoA acyltransferase 2)
- ACOT1 (acyl-CoA thioesterase 1)
- ACOT13 (acyl-CoA thioesterase 13)
- ACOT2 (acyl-CoA thioesterase 2)
- ACOT4 (acyl-CoA thioesterase 4)
- ACOT6 (acyl-CoA thioesterase 6)
- OLAH (oleoyl-ACP hydrolase)
- PPT1 (palmitoyl-protein thioesterase 1)
- PPT2 (palmitoyl-protein thioesterase 2)

Shown not to apply (1):
- ACOT8 : enables, IDA PMID:9153233

GO term: long-chain fatty acyl-CoA hydrolase activity
Catalysis of the reaction: a long-chain fatty acyl-CoA + H2O = a long-chain fatty acid + CoA + H+. A long-chain fatty acid has an aliphatic tail containing 13 to 22 carbons.
Identifier: GO:0052816
Parent terms: is a fatty acyl-CoA hydrolase activity
